# positive regulation of renal albumin absorption

Organism: Bos taurus
Source: Gene Ontology annotations
Aspect: biological process
Evidence codes: ISS sequence or structural similarity

Any process that activates or increases the frequency, rate or extent of renal albumin absorption.

Genes annotated directly (1):
- ADIPOQ (adiponectin, C1Q and collagen domain containing): involved in, ISS

Identifier: GO:2000534
Parent terms: is a positive regulation of multicellular organismal process; is a regulation of renal albumin absorption
Regulates: positively regulates renal albumin absorption
